Organism: Mus musculus
Source: miEAA, GO Annotations indirect mature

microRNAs (10):
mmu-miR-136-5p, mmu-miR-15a-5p, mmu-miR-181a-5p, mmu-miR-19b-3p, mmu-miR-22-3p, mmu-miR-297a-5p, mmu-miR-5101, mmu-miR-7b-5p, mmu-miR-883a-5p, mmu-miR-9-5p

microRNA set: actin filament network formation (GO:0051639)
